Set: TG(20:1(11Z)/18:3(6Z,9Z,12Z)/20:4(8Z,11Z,14Z,17Z))
Species: Homo sapiens
Database: Harmonizome dataset HMDB Metabolites of Enzymes
Link: http://www.hmdb.ca/metabolites/HMDB50618
Set type: metabolite
Association: protein-metabolite associations by manual literature curation
Measurement: association by literature curation

Genes (34):
APOA1 APOA4 APOA5 APOB APOC3 APOE CD36 CEL CES1 CETP CPT1A CPT1B CPT2 DGAT1 DGAT2 LIPA LIPC LIPE LIPF LIPG LPL MGLL MOGAT1 MOGAT2 MOGAT3
MTTP P4HB PLB1 PNLIP PNLIPRP1 PNLIPRP2 PNPLA3 PNPLA4 SLC27A1
